proteoglycan biosynthetic process
Caenorhabditis elegans, Gene Ontology annotations

The chemical reactions and pathways resulting in the formation of proteoglycans, any glycoprotein in which the carbohydrate units are glycosaminoglycans.

Identifier: GO:0030166
Synonyms: proteoglycan anabolism; proteoglycan biosynthesis; proteoglycan formation; proteoglycan synthesis
Parent terms: is a proteoglycan metabolic process; is a glycoprotein biosynthetic process
Child terms with annotated genes: heparan sulfate proteoglycan biosynthetic process (12); chondroitin sulfate proteoglycan biosynthetic process (40)
Aspect: biological process
Evidence codes: IBA biological aspect of ancestor; IEA electronic annotation

Genes annotated directly (4):
- apy-1 (Apyrase apy-1): involved in, IBA
- sqv-3 (Xylosylprotein 4-beta-galactosyltransferase): involved in, IBA
- sqv-6 (Xylosyltransferase sqv-6;protein xylosyltransferase): involved in, IEA
- ZK563.7 (Apyrase): involved in, IBA

Further genes annotated to more specific terms (47):
B0273.115, C18B2.2, C31B8.9, C54F6.3, chst-1, F01D5.10, F17B5.4, F20C5.7, F25E5.2, F36D1.8, F40C5.1, F49D11.3, F49D11.6, F55B12.2, F56H6.13, F56H6.4, F59D12.3, glct-1, glct-2, glct-3, glct-4, glct-5, glct-6, hse-5, hst-1,
hst-2, hst-3.1, hst-3.2, K06H6.5, K07H8.8, mig-22, rib-1, rib-2, sqv-2, sqv-5, sqv-7, sqv-8, sul-1, T09E11.3, T15D6.1, T24A6.16, T27C5.12, vep-2, Y48G1BL.7, Y87G2A.16, ZK1025.2, ZK1025.8
